GO term: peroxisome signal sequence receptor activity
Species: Gallus gallus
Database: Gene Ontology annotations
Description: Binding to a peroxisomal targeting sequence, a short stretch of amino acids found in a protein that acts as a signal to localize the protein to the peroxisome.
Identifier: GO:0000268
Synonyms: PTS receptor
Parent terms: is a signal sequence receptor activity
Aspect: molecular function
Evidence codes: IEA electronic annotation; ISS sequence or structural similarity

Genes annotated directly (4):
- PEX7 (peroxisomal biogenesis factor 7): enables, IEA
- LOC107049500 (peroxisomal biogenesis factor 19-like): enables, IEA
- PEX5L (peroxisomal biogenesis factor 5 like): enables, IEA
- PEX5 (peroxisomal biogenesis factor 5): enables, ISS
